Organism: Homo sapiens
Source: Alliance of Genome Resources disease annotations
Further genes annotated only to more specific terms: 685
Evidence codes: IAGP association of genotype and phenotype; IDA direct assay; IEA electronic annotation; IEP expression pattern; IMP mutant phenotype

Associated genes (142):
- ABCC8 (ATP binding cassette subfamily C member 8): implicated via orthology, IEA based on Abcc8 (Rno)
- ADIPOQ (adiponectin, C1Q and collagen domain containing): marker, IEP PMID:22230897
- AGER (advanced glycosylation end-product specific receptor): marker via orthology, IEA based on Ager (Rno)
- AGT (angiotensinogen): implicated, IAGP PMID:17220293
- AGTR1 (angiotensin II receptor type 1): implicated, IAGP PMID:16109907
- ANXA1 (annexin A1): marker via orthology, IEA based on Anxa1 (Rno)
- APEX1 (apurinic/apyrimidinic endodeoxyribonuclease 1): marker via orthology, IEA based on Apex1 (Rno)
- APOE (apolipoprotein E): implicated, IAGP PMID:17376122; IAGP PMID:19251191
- AQP4 (aquaporin 4): marker via orthology, IEA based on Aqp4 (Rno) | implicated via orthology, IEA based on Aqp4 (Rno)
- ARHGEF7 (Rho guanine nucleotide exchange factor 7): implicated via orthology, IEA based on arhgef7b (Dre)
- ATP6V1A (ATPase H+ transporting V1 subunit A): marker via orthology, IEA based on Atp6v1a (Rno)
- BDNF (brain derived neurotrophic factor): implicated, IMP PMID:20818776
- BECN1 (beclin 1): marker via orthology, IEA based on Becn1 (Rno)
- BNIP3 (BCL2 interacting protein 3): marker via orthology, IEA based on Bnip3 (Rno)
- BNIP3L (BCL2 interacting protein 3 like): marker via orthology, IEA based on Bnip3l (Rno)
- C3 (complement C3): marker via orthology, IEA based on C3 (Rno)
- CA2 (carbonic anhydrase 2): marker via orthology, IEA based on Ca2 (Rno)
- CASP12 (caspase 12 (gene/pseudogene)): marker via orthology, IEA based on Casp12 (Rno)
- CASP3 (caspase 3): marker via orthology, IEA based on Casp3 (Rno)
- CASP8 (caspase 8): marker via orthology, IEA based on Casp8 (Rno)
- CASP9 (caspase 9): marker via orthology, IEA based on Casp9 (Rno)
- CCL20 (C-C motif chemokine ligand 20): marker via orthology, IEA based on Ccl20 (Rno)
- CD14 (CD14 molecule): marker via orthology, IEA based on Cd14 (Rno)
- CFH (complement factor H): implicated, IAGP PMID:21871809
- COL4A1 (collagen type IV alpha 1 chain): implicated, IAGP PMID:16598045; IAGP
- COL4A2 (collagen type IV alpha 2 chain): implicated, IAGP PMID:28954878; IAGP
- CSF3 (colony stimulating factor 3): implicated, IDA PMID:19169816
- CXCL1 (C-X-C motif chemokine ligand 1): marker via orthology, IEA based on Cxcl1 (Rno)
- CXCL2 (C-X-C motif chemokine ligand 2): marker via orthology, IEA based on Cxcl1 (Rno)
- CXCL3 (C-X-C motif chemokine ligand 3): marker via orthology, IEA based on Cxcl1 (Rno)
- CXCR4 (C-X-C motif chemokine receptor 4): implicated via orthology, IEA based on Cxcr4 (Rno)
- CYBB (cytochrome b-245 beta chain): marker via orthology, IEA based on Cybb (Rno)
- CYP3A4 (cytochrome P450 family 3 subfamily A member 4): implicated, IAGP PMID:18566305
- DAG1 (dystroglycan 1): marker via orthology, IEA based on Dag1 (Rno)
- DCX (doublecortin): marker via orthology, IEA based on Dcx (Rno)
- DDIT3 (DNA damage inducible transcript 3): marker via orthology, IEA based on Ddit3 (Rno)
- EPO (erythropoietin): implicated, IDA PMID:23907045
- ERBB4 (erb-b2 receptor tyrosine kinase 4): marker, IEP PMID:28756200
- ERN1 (endoplasmic reticulum to nucleus signaling 1): implicated via orthology, IEA based on Ern1 (Rno)
- ESR1 (estrogen receptor 1): marker via orthology, IEA based on Esr1 (Rno)
- F13A1 (coagulation factor XIII A chain): implicated, IAGP PMID:9550516
- F2 (coagulation factor II, thrombin): marker, IEP PMID:21244583
- F7 (coagulation factor VII): implicated, IDA PMID:16671457
- FLT1 (fms related receptor tyrosine kinase 1): marker via orthology, IEA based on Flt1 (Rno)
- G6PD (glucose-6-phosphate dehydrogenase): implicated, IDA PMID:26072930
- GDNF (glial cell derived neurotrophic factor): implicated via orthology, IEA based on Gdnf (Rno)
- GLCE (glucuronic acid epimerase): implicated, IAGP PMID:27699767
- GLI1 (GLI family zinc finger 1): marker via orthology, IEA based on Gli1 (Rno)
- GPX3 (glutathione peroxidase 3): marker, IEP PMID:34869693; IEP PMID:32326289
- GRP (gastrin releasing peptide): marker, IEP PMID:30146822
- GSK3B (glycogen synthase kinase 3 beta): implicated via orthology, IEA based on Gsk3b (Rno)
- GSN (gelsolin): marker via orthology, IEA based on Gsn (Rno) | marker, IEP PMID:23880145
- HBB (hemoglobin subunit beta): marker via orthology, IEA based on Hbb-b1 (Rno)
- HBD (hemoglobin subunit delta): marker via orthology, IEA based on Hbb-b1 (Rno)
- HCN1 (hyperpolarization activated cyclic nucleotide gated potassium channel 1): marker via orthology, IEA based on Hcn1 (Rno)
- HIF1A (hypoxia inducible factor 1 subunit alpha): marker via orthology, IEA based on Hif1a (Rno)
- HMOX1 (heme oxygenase 1): implicated, IDA PMID:14657544 | implicated via orthology, IEA based on Hmox1 (Rno)
- HP (haptoglobin): implicated, IMP PMID:20016097
- HSPB1 (heat shock protein family B (small) member 1): marker via orthology, IEA based on Hspb1 (Rno)
- HSPD1 (heat shock protein family D (Hsp60) member 1): marker via orthology, IEA based on Hspd1 (Rno)
- HTR1B (5-hydroxytryptamine receptor 1B): marker via orthology, IEA based on Htr1b (Rno)
- ICAM1 (intercellular adhesion molecule 1): marker via orthology, IEA based on Icam1 (Rno)
- IL1B (interleukin 1 beta): marker via orthology, IEA based on Il1b (Rno)
- IL1RN (interleukin 1 receptor antagonist): marker via orthology, IEA based on Il1rn (Rno) | implicated, IMP PMID:14753487; IDA PMID:22679224
- IL6 (interleukin 6): implicated, IAGP PMID:15331795 | marker via orthology, IEA based on Il6 (Rno)
- IREB2 (iron responsive element binding protein 2): marker via orthology, IEA based on Ireb2 (Rno)
- IRF9 (interferon regulatory factor 9): implicated via orthology, IEA based on Irf9 (Rno)
- ITGAV (integrin subunit alpha V): implicated, IDA PMID:16102435
- KCNJ10 (potassium inwardly rectifying channel subfamily J member 10): marker via orthology, IEA based on Kcnj10 (Rno)
- LCN2 (lipocalin 2): marker via orthology, IEA based on Lcn2 (Rno)
- LMNA (lamin A/C): implicated, IAGP PMID:16117820
- MAP1LC3A (microtubule associated protein 1 light chain 3 alpha): marker via orthology, IEA based on Map1lc3a (Rno)
- MAP3K5 (mitogen-activated protein kinase kinase kinase 5): marker via orthology, IEA based on Map3k5 (Rno)
- MAP3K7 (mitogen-activated protein kinase kinase kinase 7): marker via orthology, IEA based on Map3k7 (Rno)
- MIR126 (microRNA 126): implicated via orthology, IEA based on Mir126a (Rno)
- MIR140 (microRNA 140): implicated via orthology, IEA based on Mir140 (Rno)
- MIR152 (microRNA 152): implicated via orthology, IEA based on Mir152 (Rno)
- MIR23A (microRNA 23a): implicated via orthology, IEA based on Mir23a (Rno) | marker, IEP PMID:29771433
- MMP12 (matrix metallopeptidase 12): implicated via orthology, IEA based on Mmp12 (Rno)
- MMP13 (matrix metallopeptidase 13): implicated via orthology, IEA based on Mmp13 (Rno)
- MMP2 (matrix metallopeptidase 2): implicated via orthology, IEA based on Mmp2 (Rno)
- MMP9 (matrix metallopeptidase 9): marker via orthology, IEA based on Mmp9 (Rno)
- MT1A (metallothionein 1A): marker via orthology, IEA based on Mt1a (Rno), Mt2 (Rno)
- MT1B (metallothionein 1B): marker via orthology, IEA based on Mt2 (Rno)
- MT1E (metallothionein 1E): marker via orthology, IEA based on Mt2 (Rno)
- MT1F (metallothionein 1F): marker via orthology, IEA based on Mt1a (Rno), Mt2 (Rno)
- MT1H (metallothionein 1H): marker via orthology, IEA based on Mt1a (Rno), Mt2 (Rno)
- MT1L (metallothionein 1L (pseudogene)): marker via orthology, IEA based on Mt1a (Rno), Mt2 (Rno)
- MT1X (metallothionein 1X): marker via orthology, IEA based on Mt1a (Rno), Mt2 (Rno)
- MT2A (metallothionein 2A): marker via orthology, IEA based on Mt2 (Rno)
- MTOR (mechanistic target of rapamycin kinase): implicated via orthology, IEA based on Mtor (Rno)
- MYO5A (myosin VA): implicated via orthology, IEA based on MYO4 (Sce)
- MYO5B (myosin VB): implicated via orthology, IEA based on MYO4 (Sce)
- NFE2L2 (NFE2 like bZIP transcription factor 2): marker via orthology, IEA based on Nfe2l2 (Rno)
- NFKB1 (nuclear factor kappa B subunit 1): implicated via orthology, IEA based on Nfkb1 (Rno)
- NFKB2 (nuclear factor kappa B subunit 2): implicated via orthology, IEA based on Nfkb2 (Rno)
- NFKBIA (NFKB inhibitor alpha): implicated via orthology, IEA based on Nfkbia (Rno)
- NGB (neuroglobin): marker via orthology, IEA based on Ngb (Rno)
- NLK (nemo like kinase): marker via orthology, IEA based on Nlk (Rno)
- NOS3 (nitric oxide synthase 3): marker via orthology, IEA based on Nos3 (Rno)
- NPY (neuropeptide Y): marker via orthology, IEA based on Npy (Rno)
- NQO1 (NAD(P)H quinone dehydrogenase 1): marker via orthology, IEA based on Nqo1 (Rno)
- NR1H3 (nuclear receptor subfamily 1 group H member 3): implicated, IAGP PMID:21903943
- NRG1 (neuregulin 1): marker, IEP PMID:28756200
- NTRK2 (neurotrophic receptor tyrosine kinase 2): implicated via orthology, IEA based on Ntrk2 (Rno)
- P2RY12 (purinergic receptor P2Y12): implicated, IAGP PMID:15933261
- PDCD10 (programmed cell death 10): marker via orthology, IEA based on Pdcd10 (Rno)
- PDGFRB (platelet derived growth factor receptor beta): implicated via orthology, IEA based on Pdgfrb (Rno)
- PIK3CB (phosphatidylinositol-4,5-bisphosphate 3-kinase catalytic subunit beta): marker, IEP PMID:28756200
- PKD1L1 (polycystin 1 like 1, transient receptor potential channel interacting): implicated, IAGP PMID:16741147
- PLAT (plasminogen activator, tissue type): implicated via orthology, IEA based on Plat (Rno)
- PLAU (plasminogen activator, urokinase): implicated via orthology, IEA based on Plau (Rno)
- PPP1R1B (protein phosphatase 1 regulatory inhibitor subunit 1B): marker via orthology, IEA based on Ppp1r1b (Rno)
- PRKN (parkin RBR E3 ubiquitin protein ligase): marker via orthology, IEA based on Prkn (Rno)
- PTCH1 (patched 1): marker via orthology, IEA based on Ptch1 (Rno)
- PTGS2 (prostaglandin-endoperoxide synthase 2): marker via orthology, IEA based on Ptgs2 (Rno)
- RAD21 (RAD21 cohesin complex component): implicated via orthology, IEA based on Rad21 (Rno)
- RELA (RELA proto-oncogene, NF-kB subunit): implicated via orthology, IEA based on Rela (Rno)
- RELB (RELB proto-oncogene, NF-kB subunit): implicated via orthology, IEA based on Relb (Rno)
- S100B (S100 calcium binding protein B): marker, IEP PMID:19505208
- SELE (selectin E): implicated, IAGP PMID:16843446
- SERPINA3 (serpin family A member 3): implicated, IAGP PMID:12126519
- SERPING1 (serpin family G member 1): implicated, IDA PMID:21779364
- SHH (sonic hedgehog signaling molecule): marker via orthology, IEA based on Shh (Rno)
- SHOC2 (SHOC2 leucine rich repeat scaffold protein): marker via orthology, IEA based on Shoc2 (Rno)
- SLC24A1 (solute carrier family 24 member 1): marker via orthology, IEA based on Slc24a1 (Rno)
- SLC8B1 (solute carrier family 8 member B1): marker via orthology, IEA based on Slc8b1 (Rno)
- SMO (smoothened, frizzled class receptor): implicated via orthology, IEA based on Smo (Rno)
- SQSTM1 (sequestosome 1): marker via orthology, IEA based on Sqstm1 (Rno)
- STAT3 (signal transducer and activator of transcription 3): marker via orthology, IEA based on Stat3 (Rno)
- TACR1 (tachykinin receptor 1): implicated via orthology, IEA based on Tacr1 (Rno)
- TF (transferrin): marker via orthology, IEA based on Tf (Rno)
- THBS1 (thrombospondin 1): marker via orthology, IEA based on Thbs1 (Rno)
- THBS2 (thrombospondin 2): marker via orthology, IEA based on Thbs2 (Rno)
- TJP1 (tight junction protein 1): implicated via orthology, IEA based on Tjp1 (Rno)
- TLR4 (toll like receptor 4): marker via orthology, IEA based on Tlr4 (Rno)
- TMBIM6 (transmembrane BAX inhibitor motif containing 6): marker via orthology, IEA based on Tmbim6 (Rno)
- TNC (tenascin C): marker via orthology, IEA based on Tnc (Rno)
- TNF (tumor necrosis factor): marker via orthology, IEA based on Tnf (Rno) | implicated, IAGP PMID:16322490
- TREM1 (triggering receptor expressed on myeloid cells 1): marker, IEP PMID:33727099 | marker via orthology, IEA based on Trem1 (Rno)
- TRPM4 (transient receptor potential cation channel subfamily M member 4): marker via orthology, IEA based on Trpm4 (Rno)
- YAP1 (Yes1 associated transcriptional regulator): marker, IEP PMID:28756200

Shown not to apply (1):
MMP1

Disease: cerebrovascular disease
An vascular disease that is characterized by dysfunction of the blood vessels supplying the brain.
Identifier: DOID:6713
Synonyms: brain vascular disorder; brain vascular disorders; cerebrovascular diseases; cerebrovascular disorder; cerebrovascular disorders; cerebrovascular insufficiencies
Parent terms: is a vascular disease; is a brain disease
Child terms with annotated genes: stroke (365); cerebral cavernous malformation (19); brain small vessel disease (25); basal ganglia cerebrovascular disease (1); periventricular leukomalacia (2); intracranial arterial disease (230); Sneddon syndrome (1); intracranial vasospasm (4); brain ischemia (576); carotid artery disease (131); brain infarction (261); intracranial embolism (1); central nervous system vasculitis (22); cerebrovascular benign neoplasm (1); vascular dementia (39); Intracranial Hemorrhages (1); Intracranial Embolism and Thrombosis (4)
